EPPIN-WFDC6
Homo sapiens, miEAA, miRTarBase mature

microRNAs (11):
hsa-miR-130b-5p, hsa-miR-141-5p, hsa-miR-3183, hsa-miR-452-3p, hsa-miR-4723-3p, hsa-miR-4753-3p, hsa-miR-6769b-3p, hsa-miR-6780a-3p, hsa-miR-6793-3p, hsa-miR-6881-3p, hsa-miR-7111-3p
